# Wegener's granulomatosis

Organism: Homo sapiens
Source: Enrichr library Jensen DISEASES
Set type: genes associated with a disease
Resource: http://diseases.jensenlab.org/

Genes (11):
DNAJA2 TMEM9B CTSG MPO PRTN3 CYCS SERPINB1 FCGR2A RXRB CD177 ELANE
